PRKCG (protein kinase C gamma)
Homo sapiens, KEA3, PhosD.All library

Content: substrates predicted by PhosD

Predicted substrates (359):
USP39, BTK, IRAK2, PIM2, GLI3, AXIN1, LIMK1, MAPK7, MAPK8IP2, MAP3K11, CLK2, STK38L, ZNF215, DAPK1, PRKG2, GJA3, MST1R, IRF1, EPHA4, TSSK6, MAP3K7, AKT2, CSK, CHUK, CDK3,
MYLK2, FRK, MAP2K5, DLG3, SH3GLB2, PIK3CG, ARHGEF6, TESK2, PKN1, HIPK4, RPS6KL1, MAPK15, SGSM3, RIPK1, PAK1, PAK3, EXOSC5, RAG1, AMHR2, RPS6KA1, GRB2, ANAPC2, ACTN2, DAB2, JAK2,
TAOK3, AURKC, GRK6, PRKCE, IPCEF1, ACVR1B, EFTUD2, PAK2, HCK, PRKCH, TYRO3, SHANK3, SGK1, GRIN2D, CSNK1A1, GRIN2B, FGFR1, IKBKB, CASK, STYK1, CILK1, FGR, COPS3, PDIK1L, RGS6,
CSNK2A1, H1-1, BCL6, ATR, IRF2, LIMK2, DLG2, BMX, NTRK3, PIM1, WASL, RIPK3, MYO3B, IRF3, SH3RF2, EPHA1, TP53RK, PRKAA2, AURKB, NTRK2, PRKCA, CYTH2, MAP3K1, INSR, BLK,
DLG1, MYH9, EIF2AK3, KSR2, CUL1, ZBTB20, STK38, AFAP1, TIE1, PTK2B, MAP4K2, MOS, ILK, PSKH1, CAMKK1, DAPK3, SRC, RPS6KA2, CAMK2B, ERBB3, IRAK1, CDK7, PSKH2, PDGFRB, BRAF,
GRK3, EIF2AK1, PTK6, AXIN2, EPHB2, TNK2, FGFR3, TESK1, MYLK3, DDR2, FER, MAP3K6, IKBKE, SYNGAP1, RPS6KA5, PRKACA, BCR, SHANK1, CDK2, MAP3K5, HSP90AB1, RPA2, CDK9, PRKD2, CAMK2D,
ZAP70, TSSK2, PDPK1, ARAF, DLG4, PRKCG, SGK3, EGFR, MTOR, PRKCB, SYK, RAF1, NEK8, PIK3C2A, ERBB4, UBASH3B, NUMB, EPHA2, NUAK2, WAS, TJP1, PRKD1, RPS6KA3, EZR, HSP90AA1,
SDC1, PRKACB, DYRK1B, LARP4B, JAK1, FLT4, SMAD3, NEK11, CSF1R, PRKX, CAMK2A, WNK4, GRIN1, CASR, EPHB1, RIPK2, CDK1, EEF2, MAP3K8, KDR, ACTN1, STK11, NCK1, ZC3H7B, ABL1,
GJA5, PIK3C3, STRADA, TNNI3K, CSNK1D, BMPR1A, IGF1R, MERTK, MINK1, ARHGEF25, STK32C, SHANK2, PRKCQ, GSK3B, CDK5, HP1BP3, RPS6KC1, NTRK1, GRIA4, PLCG1, SDC4, ATF2, CAMKV, MAPK1, TGFBR1,
CSNK2A2, DCLK2, LYN, SDC2, FOXP2, INSRR, PRKDC, ITK, CAMKK2, GRIN3A, MAP3K3, HSF1, PRKCZ, EPB41L1, GSK3A, DYRK4, PRKCD, DDR1, RPS6KB1, SHC1, MAP3K12, IRS1, PRKCI, ARHGAP32, RASA1,
TGFBR2, MAP4K4, RPS6KA6, PAK6, ROR2, SDC3, GJA1, STK32B, MAP2K7, MAP4K1, LRRK2, MAP3K14, MAPK4, AKT3, DVL2, TOP2A, IRAK3, ZBTB17, ARHGEF11, CUL3, GRK4, MAP3K15, FLT3, EIF2AK2, MAST2,
FOXD4L6, STK36, LCK, AURKA, PKN2, ALK, TIAM1, TSSK3, TNK1, MATK, TRIM23, NCKIPSD, MUSK, MYLK4, CUL2, IRS4, PTK2, MET, EEF2K, CAMK1G, RASGRF1, KSR1, ERN1, CAMK2G, ZBTB49,
CUL5, MAP3K2, ACVRL1, CDK11B, GRK5, CHEK1, MARK4, CLK3, DYRK2, RGS7, FES, CUL4A, PIK3CA, PRKD3, CUL4B, CTCF, AXL, CDK4, TBK1, SP1, TOP2B, YES1, CDK15, SPTAN1, SMG1,
PRKAA1, CDK11A, PRDM1, ALPK1, CAMK4, ERBB2, GRK2, SRPK1, CDK6, AKT1, MCF2, PASK, SGK2, ZNF639, FYN, NOXA1, GRK7, CDK14, MAPK3, SRPK3, MAPK6, CDK18, DMPK, TYK2, NEK9,
MAP3K9, E2F1, RANBP2, TSSK1B, STK33, RET, PA2G4, FLNA, ZNF74
